Periodic fever-infantile enterocolitis-autoinflammatory syndrome ORPHA:436166
Homo sapiens, Enrichr library Orphanet Augmented 2021

Set type: genes associated with a disease
Resource: http://www.orphadata.org/

Genes (101):
AC018755, AC079325, ADGRE3, AQP9, BTK, C19orf38, C1orf162, C5AR1, CASP5, CCR1, CD180, CD300C, CD300E, CD300LB, CD300LF, CEACAM3, CEACAM4, CFP, CLEC12A, CLEC12B, CLEC4A, CLEC4D, CLEC4E, CLEC5A, CLEC6A,
CLEC7A, CR1, CSF3R, CXCR1, CXCR2, CXCR2P1, CYBB, DOK3, FCER1G, FCGR1A, FCGR1BP, FCGR1CP, FCGR3B, FCN1, FGR, FPR1, FPR2, GAPT, HCK, HK3, IGSF6, ITGAM, ITGAX, LILRA1, LILRA2,
LILRA3, LILRA5, LILRA6, LILRB2, LILRB3, LRRC25, LST1, LY86, MCEMP1, MEFV, MNDA, MPEG1, MS4A14, MYO1F, NCF1, NCF1B, NCF1C, NCF2, NFAM1, NLRC4, NME8, OR52K3P, OSCAR, P2RY13, PILRA,
PRAM1, PTAFR, RASGRP4, RETN, RGS18, RNASE2, RNASE6, S100A12, SIGLEC10, SIGLEC14, SIGLEC5, SIGLEC7, SIGLEC9, SIRPB1, SIRPB2, SIRPD, SLC11A1, SPI1, TBXAS1, TIPE2, TLR8, TREM1, TREML1, TREML4, TYROBP,
VNN2
